Organism: Mus musculus
Source: Mouse Genome Informatics, Mammalian Phenotype annotations of single-gene genotypes

Genes whose perturbation gives this phenotype (1):
- Ghrhr (growth hormone releasing hormone receptor): Ghrhr<lit>/Ghrhr<lit> PMID:6194978

Phenotype: absent somatotroph secretory granules
absence of vesicles derived from the golgi that contain somatotropin growth hormone to be released at the cell surface
Identifier: MP:0008437
Parent terms: is a decreased somatotroph secretory granule number
